AGS
Homo sapiens, Enrichr library DepMap WG CRISPR Screens Broad CellLines 2019

Set type: genes whose CRISPR knockout reduces the fitness of a cancer cell line
Resource: https://depmap.org/

Genes (434):
ZFTRAF1, MNT, HNRNPA1L2, MGAT1, SLC25A22, KRAS, CDK10, CCSAP, FUT2, TMT1A, KDSR, H1-8, OTX1, FUBP1, PXN, SSH2, TERT, USH1G, CEACAM6, MRPL23, ACD, API5, GFPT1, PSAT1, DDA1,
CBY1, RPIA, BECN1, UPF3A, ITGAV, LSM14A, PMM2, PHF23, HRAS, NDUFB2, NDUFS1, TMEM127, ARHGEF7, TOX4, NBPF15, ATP5F1A, H2BC18, KCNK5, FAM219A, TRIT1, SREK1, MDM2, ULK1, NSMCE4A, ARNT,
ANKRD17, ZNF169, GPR61, TMEM240, WASF2, TGFBR1, PDCL, ARF1, UBA6, GNPNAT1, TMED10, CBLN1, SLC35C1, NMNAT1, SHOC2, PIK3R1, DOCK6, ABT1, ILK, TBC1D28, ZNF335, CDK8, STUB1, STK11, WDR86,
CCP110, SZT2, NPRL2, PIK3CA, RAB10, ATG4B, PARP10, BMPR1A, PTAR1, C1orf74, CTC1, NUP50, MARK2, CRX, MEAF6, ELF3, INTS12, SYT5, UBE2K, PSME2, SPACA7, CEP97, PIGL, PSME3, AMBRA1,
EFR3A, CREBBP, NDUFS3, EIF2AK4, CDK13, BTF3, ATP5PO, CIT, CAD, GPAA1, HERC2, RHPN1, POLE3, SEPHS1, NAMPT, NPM3, TMEM97, LIMS1, GATA4, CA7, RBM4, TSC1, CDK4, CTNNB1, HSBP1,
FOXM1, FUT4, TIPRL, STT3B, COX19, BRAT1, TOMM70, DTD2, STN1, AGBL4, ZMPSTE24, LARP1, AIP, KRTAP10-1, OR1E2, SLMAP, MIB1, CSPG4, ACTR5, CDX2, PFDN4, PIGO, EXOC2, PDCD6IP, MARCHF9,
KRTAP21-1, POLE4, SERHL2, TENT4B, PIGH, IQGAP3, ZBTB12, LCN10, TPH2, RB1CC1, PPME1, SMARCA4, ZNF696, KIF20A, TUBD1, WHAMM, GTF2I, PTTG1, TREML2, GPAT2, CERS2, OR7G2, AZIN1, CENPO, SLC3A2,
NRBF2, UQCC3, IGSF3, TRIP13, ACTG1, CAMLG, FIBP, ZC3HC1, CWC25, ZNF418, QRICH1, SLC27A5, PIGS, DPF2, WRAP53, DPH5, UBE2J2, HRK, MEF2D, HES1, PARN, ADNP, NPIPB5, NDUFB7, RAD54L2,
BOLA2, MAFK, HCFC1R1, GATC, RNASEH2A, MSL1, NIPBL, LIN54, NTF4, CCDC137, FBXW11, PIGM, MT2A, KIF18B, RAB35, LYPD2, WBP4, XRCC1, MAEA, CNEP1R1, KCTD10, ZNF593, USP19, PIGV, RGS14,
H2BC21, MSRB1, ARHGDIA, KHDRBS1, TPK1, KNTC1, GMDS, H3C1, SLC39A10, H2AC14, KMT2D, UBE2Z, NDUFB5, MGAT2, UGP2, SPICE1, LTB4R2, SP2, RFK, ELOVL1, CIRSR, RAB18, DOCK5, OR2A1, H6PD,
PARD6B, PLEC, DIDO1, CTBP2, GOLGA6L10, TMEM185B, H2BC15, RDM1, DPM1, DDIT4, KIFBP, SDHAF1, MARCHF5, VPS37B, PIGX, LRRC37A2, CABP4, PTCD1, GOLGA6L6, TTC14, ZNF24, BLM, ARHGAP9, PCNT, NSD1,
LCN8, PUM1, PIGU, ASH1L, IRF2BP2, MAFA, ADAT3, IPPK, ARPC2, ZDHHC22, MTCH2, YAP1, TEPSIN, PAQR3, KRT17, UQCC1, TCF7L2, NDUFS8, TP53I13, ACTR3, ARF6, DPH1, WDR48, TSC2, TGIF1,
NEMF, RBM47, CLPS, ZNHIT1, SPDYE1, CYFIP1, SPRR2G, C8orf33, LTBP3, LIN52, PDS5A, CDK12, DNAAF5, MZF1, PDSS1, PRKCI, ANP32E, EMC6, KPNA6, PAQR6, UVRAG, SET, SAMD4B, WDTC1, UQCR10,
SMARCC1, HCRTR1, RIC8A, GABPB2, PRAMEF17, SOX15, FUT1, MRPL37, ITGB5, H2AC18, CR1L, FOXL2, ZNF511, MCRS1, DFFB, UQCC2, ODAD1, PPCDC, CDKL2, PRKCZ, SMUG1, EEF1E1, SCRT1, ATP6V0E1, KRTAP5-9,
OST4, DDX39B, ABHD13, NDUFA10, UMPS, FXYD5, RPL26L1, PARD3, RER1, VAC14, SPTSSA, TYW1B, TAF9, UBE3D, DYRK1A, IPO5, VPS4A, RND1, DDN, CPD, DEPDC5, WDR83, ARID1A, CD2BP2, HAPLN2,
KLF5, IDH3A, ATP5MG, PIGW, TRIM49C, SAP130, LEO1, WBP1L, MRPS30, DNAJA1, CD55, AAAS, MYO10, SUDS3, USE1, DNM1, ASH2L, UXS1, FEM1A, BRD8, KLC3, DNAJC13, NIPAL2, VPS4B, KCNA10,
PTMA, RRAGA, COPS7A, HES7, PGAP2, TEAD4, DDX39A, ZC3H3, NDUFC2, CCZ1B, INO80C, MAPRE1, CEP135, CHAMP1, HNF1B, CYB5R4, GATA3, MOGS, CENPP, FERMT1, H2BC3, SLC5A3, DYNC1LI2, RHOA, COA5,
RBX1, ACAP2, SNRPB2, ADAMTS7, MED27, NXT1, CRK, PIGT, LPAR2
